# ZNFX1-AS1

Organism: Homo sapiens
Source: miEAA, NPInter mature

microRNAs (1):
hsa-miR-106a-3p
